# apical plasma membrane

Organism: Drosophila melanogaster
Source: Gene Ontology annotations
Aspect: cellular component
Evidence codes: EXP inferred from experiment; IBA biological aspect of ancestor; IDA direct assay; IEA electronic annotation; IMP mutant phenotype; NAS non-traceable author statement; TAS traceable author statement

The region of the plasma membrane located at the apical end of the cell.

Genes annotated directly (108):
- Np (Notopleural): located in, IDA PMID:30601807
- Sema5c (Semaphorin 5c): located in, EXP PMID:30827914; IEA
- meru (meru): located in, IDA PMID:28665270
- grnd (grindelwald): located in, EXP PMID:25874673; EXP PMID:33824334; IEA
- CG42249 (uncharacterized protein): located in, IDA (part of FBbt:00005786; part of FBbt:00047109) PMID:40441601
- N (Notch): located in, IMP PMID:27129198; EXP PMID:9012507; IEA
- Delta (delta): located in, EXP PMID:15760269; EXP PMID:15829515; EXP PMID:20176925; IEA
- Syt4 (Synaptotagmin 4): located in, IDA PMID:24172131
- par-6 (par-6): located in, TAS PMID:14644201; IDA PMID:20392741
- mew (multiple edematous wings): located in, IDA PMID:19035354; IEA
- CG13078 (uncharacterized protein): is active in, IDA PMID:40592826
- Fas2 (Fasciclin 2): located in, IDA PMID:15056617
- Cad74A (Cadherin 74A): located in, IDA PMID:17113384; IDA PMID:18708045
- stau (staufen): located in, IDA PMID:9637685
- hpo (hippo): located in, EXP PMID:26954546; IEA
- cac (cacophony): located in, IDA PMID:11208535; IEA
- wit (wishful thinking): is active in, IDA PMID:35594316
- Ptp4E (Protein tyrosine phosphatase 4E): located in, IDA PMID:19675131
- cpa (capping protein alpha): located in, IDA PMID:16887822
- Egfr (Epidermal growth factor receptor): is active in, IDA PMID:34411095
- lft (lowfat): located in, EXP PMID:19710173; IEA
- RhoGEF2 (Rho guanine nucleotide exchange factor 2): located in, IDA PMID:15699213
- Prip (prip): is active in, IBA | located in, IDA PMID:31907321
- mira (miranda): located in, IDA PMID:9637685; IDA PMID:9637686; IDA PMID:9735369
- Mipp1 (Multiple inositol polyphosphate phosphatase 1): located in, EXP PMID:26628373; IEA
- dome (domeless): located in, IDA PMID:12403714; IDA PMID:18424141
- emp (epithelial membrane protein): is active in, IDA PMID:37706489
- baz (bazooka): is active in, IBA | located in, IDA PMID:20392741; IDA PMID:32084408
- Pis (Phosphatidylinositol synthase): located in, EXP PMID:24828534; IEA
- Pde6 (Phosphodiesterase 6): located in, IDA PMID:16232123; IDA PMID:18503409
- pnut (peanut): located in, EXP PMID:8181057; IEA
- app (approximated): located in, EXP PMID:18804377; IEA
- a (arc): located in, IDA PMID:10790336
- tyn (trynity): located in, IDA PMID:20152178
- Psn (Presenilin): located in, IDA PMID:11781576
- chas (chascon): located in, IDA PMID:21276726
- kirre (kin of irre): is active in, IDA PMID:26053791 | located in, IDA PMID:15955848
- Sln (Silnoon): located in, IDA PMID:18838551
- Zip42C.2 (Zinc/iron regulated transporter-related protein 42C.2): located in, IDA PMID:24063361
- ClC-a (Chloride channel-a): located in, IDA PMID:25228763
- dyl (dusky-like): is active in, IBA | located in, IDA PMID:20152178
- galla-1 (galla-1): located in, EXP PMID:25065591; IEA
- ZnT35C (Zinc transporter 35C): located in, IDA PMID:23322169
- T48 (Transcript 48): located in, IDA PMID:17234948
- ex (expanded): located in, EXP PMID:20159598; IDA PMID:2858562; IEA
- mgl (Megalin): is active in, IBA | located in, IDA PMID:21138977
- ZnT63C (Zinc transporter 63C): located in, IDA PMID:22693027; IDA PMID:23322169
- Ser (Serrate): located in, EXP PMID:15760269; EXP PMID:15829515; IDA PMID:17006545; EXP PMID:1840519; 2 more
- Cln3 (Cln3): located in, IDA PMID:28365214
- Nhe2 (Na[+]/H[+] hydrogen exchanger 2): located in, IDA PMID:31364377
- scaf (scarface): colocalizes with, IDA PMID:20379222
- Zip89B (Zinc/iron regulated transporter-related protein 89B): located in, IDA PMID:23322169
- sas (stranded at second): located in, NAS PMID:11740560; IDA PMID:23555600; EXP PMID:24718992; IEA
- apn (apnoia): located in, IDA PMID:30645584; IEA
- Tmem214 (Transmembrane protein 214): located in, IDA (part of microvillus membrane) PMID:36657508
- shg (shotgun): located in, EXP PMID:30763317; IEA
- sktl (skittles): colocalizes with, IDA PMID:23853710 | located in, IEA
- sdt (stardust): located in, TAS PMID:11700298; IDA PMID:11740559; NAS PMID:12231350; IDA PMID:28400441; 1 more
- Tollo (tollo): located in, EXP PMID:22022271; IEA
- Shrm (Shroom): is active in, IBA | located in, EXP PMID:20549743; IEA
- mys (myospheroid): located in, EXP PMID:19035354; IEA
- osy (oskyddad): located in, IDA PMID:31929524
- sqh (spaghetti squash): located in, IDA PMID:20920606
- Rho1 (Rho1): colocalizes with, IDA PMID:23853710 | located in, EXP PMID:24535826; IEA
- arm (armadillo): located in, IDA PMID:9657150
- uif (uninflatable): located in, IDA PMID:19818339
- Cad99C (Cadherin 99C): located in, EXP PMID:16260500; IDA PMID:16507588; IEA
- Mer (Merlin): located in, IDA PMID:10683183; IDA PMID:2858562; IEA
- dia (diaphanous): colocalizes with, IDA PMID:23853710 | located in, IEA
- Patj (patj): located in, IDA PMID:11076972; NAS PMID:12231350
- kst (karst): located in, IDA PMID:19672952; IDA PMID:21878499; IDA PMID:25826608
- dally (division abnormally delayed): located in, IDA PMID:20412775
- CG13077 (uncharacterized protein): is active in, IDA PMID:40592826
- aPKC (atypical protein kinase C): located in, NAS PMID:12231350; TAS PMID:14644201; IDA PMID:20392741; IDA PMID:32084408
- Sec8 (Secretory 8): located in, IDA PMID:24607370
- kkv (krotzkopf verkehrt): is active in, IDA PMID:36689563; IBA | located in, IDA PMID:25617778
- Drip (drip): is active in, IBA | located in, IDA PMID:31907321
- hbs (hibris): is active in, IDA PMID:26053791 | located in, IDA PMID:22814602
- ATP6AP2 (ATPase H+ transporting accessory protein 2): located in, EXP PMID:23292348; IEA
- Eglp4 (Entomoglyceroporin 4): is active in, IBA | located in, IDA PMID:31907321
- promL (prominin-like): is active in, IDA PMID:34890558; IBA
- ft (fat): located in, EXP PMID:25107277; IEA
- crb (crumbs): located in, IDA; EXP PMID:11076972; IDA PMID:20498073; IDA PMID:22105348; 5 more
- Schip1 (Schwannomin interacting protein 1): located in, IDA PMID:26954546; IEA
- pHCl-2 (pH-sensitive chloride channel 2): located in, IDA PMID:27358471; IDA PMID:32269334; IEA
- rush (rush hour): located in, EXP PMID:22160599; IEA
- Mcr (Macroglobulin complement-related): located in, IDA PMID:24496625
- kek1 (kekkon 1): is active in, IBA | located in, IDA PMID:12900463
- rols (rolling pebbles): located in, IDA PMID:15955848
- snu (snustorr): located in, IDA PMID:31929524
- scb (scab): located in, IDA PMID:19035354; IEA
- sosie (sosie): located in, IDA PMID:23213377
- Zip42C.1 (Zinc/iron regulated transporter-related protein 42C.1): located in, IDA PMID:22693027; IDA PMID:23322169; IDA PMID:24063361
- stan (starry night): located in, IDA PMID:12015972; EXP PMID:23292348; IEA
- Smvt (Sodium-dependent multivitamin transporter): is active in, IDA PMID:34830305
- Eglp2 (Entomoglyceroporin 2): is active in, IBA | located in, IDA PMID:31907321
- Ca-alpha1D (Ca[2+]-channel protein alpha[[1]] subunit D): located in, IDA PMID:11208535; IEA
- rst (roughest): is active in, IDA PMID:18362180; IDA PMID:19415632; IDA PMID:26053791
- alpha-Spec (alpha Spectrin): located in, IDA PMID:25826608
- kibra (kibra): located in, IDA PMID:2858562; IEA
- zye (zye): is active in, IBA | located in, IDA PMID:20152178
- m (miniature): is active in, IBA | located in, IDA PMID:20152178
- put (punt): located in, EXP PMID:35594316; IEA
- Inx2 (Innexin 2): located in, IDA PMID:19038051; IEA
- Moe (Moesin): located in, IDA PMID:24413568
- sns (sticks and stones): is active in, IDA PMID:26053791
- Glut1 (Glucose transporter 1): located in, IDA (part of FBbt:00005786) PMID:40441601
- btsz (bitesize): located in, IDA PMID:24413568

Genes annotated directly: located in, IEA (10):
- CG11029 (uncharacterized protein)
- CG7365 (uncharacterized protein)
- Galphai (G protein alpha subunit i)
- if (inflated)
- loco (locomotion defects)
- mol (moladietz)
- raskol (raskol)
- sbm (sobremesa)
- wat (waterproof)
- wkd (whacked)

Genes annotated directly: is active in, IBA (27):
CG6688, CG2930, Chs2, Amnionless, CG10413, CG4230, Ncc69, dy, CG9444, CG10005, PDZ-GEF, pot, kek4, CD98hc, Clic, CG10939, Eglp3, yin, NKCC, Rab27, CG15020, kcc, CG45067, CG12814, cyr,
CG12773, Eglp1

Complexes and other annotated entities (1):
- KIBRA-EX-MER complex: located in, IDA PMID:2858562

Further genes annotated to more specific terms (8):
Cht2 cta exp l(2)gd1 Rab35 reb Stat92E Vinc

Identifier: GO:0016324
Parent terms: is a plasma membrane region; part of apical part of cell
Child terms with annotated genes: brush border membrane (3); external side of apical plasma membrane (1); cytoplasmic side of apical plasma membrane (13)
